Cystic Neoplasm
Homo sapiens, DisGeNET, all sources

UMLS: C1333190
Class: Neoplastic Process

Score below 0.1, mostly text-mined (7):
CEACAM5, CSF3, KRAS, PCNA, PIK3CA, PTCH1, TP53
